# Immune cells, Kidney

Organism: Homo sapiens
Source: ScType database
Tissue: Kidney

Expressed markers (44):
MZB1 PKHD1L1 MNDA LTB SHISA5 JCHAIN PTGS2 CPNE5 CD3E IGKC CD68 PNOC IL32 SLC18A2 TRAC FCRL5 MS4A1 IGHA1 POU2AF1 IGHG1 TRBC2 CD40 IGLC2 FCGR3A CD19
CD52 CD3D KIT IGLC3 IGKV1-12 CXCL8 IGHA2 KLRD1 FCGR3B CD8A HLA-DRA IGHG3 TNFRSF13C IGLC7 IGHM IGLL5 IL7R IGHG2 CD79A
